Organism: Homo sapiens
Source: ChEA3 tissue library, osteoblast
Content: genes co-expressed with the factor in samples of this tissue

Co-expressed genes (300):
FRYL, TAOK1, GAPVD1, TMED8, RO60, RAPGEF6, IQGAP1, REST, UBE3A, RIF1, RLIM, ARID2, AKAP9, PTAR1, OPA1, ERCC6L2, ZNF292, NRIP1, ZNF148, PPP6R3, LTN1, TET2, ZMYM4, MIB1, INTS2,
USP9X, ZNF644, RLF, ZNF587B, DENND1B, INO80D, PDS5A, CEP350, CHD1, MYO9A, TRIM33, TRIP12, PTPN14, ALMS1, ARFGEF1, SBNO1, PTBP3, CUL5, MED13, LINS1, LMTK2, TMTC3, PAFAH1B2, RANBP2, PUS7L,
KMT2A, POU2F1, UBE4A, MSH3, PBRM1, CHM, XPO4, KDM5A, RUFY2, SLC30A9, AAK1, ANKRD26, CHD9, LNPEP, ZBTB41, ZMYM1, USP34, TET1, ZNF280C, MICU3, FRS2, UBR1, USP24, SMARCAD1, TAF2,
ZNF518A, RSPRY1, ZNF708, NUFIP2, TMX2P1, WASHC4, CAND1, STRN, CRYBG3, RBM12B, RPS6KC1, SKIC3, RSBN1, BIRC6, DDX6, PRR14L, ZYG11B, DENND4C, ATL3, AFF4, ATP7A, HEATR5B, ATG2B, APPL1, BCLAF1,
HAPSTR1, FER, HOOK3, BRWD1, CEP85L, CEP295, RAB3GAP2, CASK, ADAMTS6, JMJD1C, BLTP3B, MTMR7, ARMCX5, ZNF407, MGA, TTC3, SLC30A6, BPTF, SMG1, KMT2C, NF1, NIN, ZDHHC20, SLC39A9, LARP1B,
RICTOR, ICE1, EXOC5, CHML, ZNF800, LRRC58, ZXDB, USP15, BRAF, DMXL1, RP11-113D6.10, DMXL2, ASCC3, GPATCH2L, SHPRH, ASH1L, ZNF484, VCPIP1, FBXO28, MORC3, USP22, UFL1, CSNK1G1, STYX, NAA25,
ERBIN, YOD1, BACH1, CNOT1, PIK3C2A, SPOPL, DIP2B, UGGT1, TRIO, DIS3, PGGT1B, PKN2, ZNF782, RNF169, PHF20L1, TNKS2, PDE7A, ZBTB24, IBTK, MACF1, HMBOX1, ZSCAN20, ATAD2B, LCA5, UBR3,
MAPK6, BAG5, PHC3, ZFP30, CSDE1, UHMK1, SATB2, CCNT1, SLC12A2, GRPEL2, ARK2N, NAA35, ANKRD36, CSNK1G3, BRD10, ZC3H11A, MAGI3, POLK, PHIP, THUMPD1, HECTD1, LEMD3, USF3, CENPC, CEP192,
BNIP2, LIFR, BTBD7, CLTC, RIMKLBP2, UBR5, WDR7, TMED7, ANKRD36B, ZMYM2, FOXP1, XRN1, TRIP11, USP45, SEC31A, FOXN2, CAMSAP1, TENT2, AVL9, ASAH2B, BLTP1, SCAF8, CDK12, RP11-274B21.1, SIKE1,
MIER3, ZNF776, SCAMP1, PCM1, RP11-1264N5.1, TAS2R31, SLC8A1, WDR36, TNKS, PRDM10, DENND4A, LRBA, CCDC88A, KIAA1586, NHLRC2, SETX, CCSAP, SLC4A7, ZBED6, ANKIB1, PARG, HYCC2, HUWE1, MON2, SMAD5,
NUP133, CACUL1, ANKRD36C, SLC30A7, DGKH, NBAS, ATRX, LMBR1, MAP3K2, GTF2A1, BMS1P2, DDX18P1, PPP3CC, KIAA0586, FNDC3B, RBM12, ITCH, ZZZ3, PRKAR2A, TMEM161B, EML4, OSBPL8, EPM2AIP1, GAN, ASB7,
ZNF236, RP11-792A8.3, DCUN1D4, N4BP2, SCAF11, PWWP2A, MTMR12, APC, BTAF1, TLK2, CDC42SE2, SECISBP2L, ZNF221, PMS2, WDFY3, PLEKHF2, FAT1, KLHL11, DOCK7, AP1G1, SRPK2, ARL5A, HDLBP, ZKSCAN2, ECPAS

Transcription factor: LCOR (ligand dependent nuclear receptor corepressor)
